PMC7761238 F1
Homo sapiens, Enrichr library PFOCR Pathways 2023

Study: PMC7761238
Set type: genes read from a pathway figure of a published paper
Resource: https://pfocr.wikipathways.org/

Genes (9):
MYC, CISH, IL2RA, C2, MTOR, JAK3, JAK1, IL2, STAT3
